GO term: DNA replication factor A complex
Species: Mus musculus
Database: Gene Ontology annotations
Description: A conserved heterotrimeric complex that binds nonspecifically to single-stranded DNA and is required for multiple processes in eukaryotic DNA metabolism, including DNA replication, DNA repair, and recombination. In all eukaryotic organisms examined the complex is composed of subunits of approximately 70, 30, and 14 kDa.
Identifier: GO:0005662
Synonyms: replication protein A; RPA
Parent terms: is a nuclear protein-containing complex; part of nuclear replisome
Aspect: cellular component
Evidence codes: IBA biological aspect of ancestor; IC inferred by curator; IEA electronic annotation; ISO sequence orthology; ISS sequence or structural similarity

Genes annotated directly (9):
- Cdc5l (cell division cycle 5-like): colocalizes with, ISS; ISO
- Cdc5lrt8 (cell division cycle 5 like, retrotransposed 8): colocalizes with, ISO
- Cdc5lrt9 (cell division cycle 5 like, retrotransposed 9): colocalizes with, ISO
- E2f6 (E2F transcription factor 6): part of, IC PMID:15574595
- Ercc5 (excision repair cross-complementing rodent repair deficiency, complementation group 5): colocalizes with, ISO
- Rpa1 (replication protein A1): part of, ISO; ISS; IBA; IEA
- Rpa2 (replication protein A2): part of, ISO; ISS; IBA; IEA
- Rpa3 (replication protein A3): part of, IBA; ISO; IEA
- Tonsl (tonsoku-like, DNA repair protein): colocalizes with, ISS; ISO

Genes annotated directly: colocalizes with, ISS; IEA; ISO (6):
Bcas2, Helb, Plrg1, Prpf19, Smarcal1, Xpa
